Organism: Danio rerio
Source: ZFIN single-gene phenotypes, by affected structure or process
Aspect: biological process

Genes whose perturbation gives this phenotype (1):
- mib1 (MIB E3 ubiquitin protein ligase 1): (process quality) mib1<ta52b/ta52b> ZDB-PUB-100505-1

Phenotype: auditory receptor cell fate specification
The process in which a cell becomes capable of differentiating autonomously into an auditory hair cell in an environment that is neutral with respect to the developmental pathway; upon specification, the cell fate can be reversed.
Identifier: GO:0042667
Synonyms: auditory hair cell fate specification
Parent terms: is a neuron fate specification; part of auditory receptor cell fate commitment
